Pathway: Glycogenosis, Type IV. Amylopectinosis, Anderson Disease
Species: Mus musculus
Database: SMPDB, Enrichment Map gene sets
Identifier: SMP0000554
Note: members projected from human orthologs

Genes (15):
Pygl, Gpi1, Gusb, Ugp2, Gbe1, Pgm2l1, Pgm1, Amy2a5, Ugdh, Gys2, Hk2, Agl, Sis, Mgam, Gck
